Esophagus_Joshi06_20genes
Homo sapiens, GeneSigDB

Table 2. Twenty genes whose increased expression was associated with regression of dysplasia

Tissue: Esophagus
Study organism: Human
Platform: affy_U133A
Source paper: PMID 16818663, Table21

Genes (19):
ABHD6, ARG2, ATP5PF, CD44, CD58, CLCA2, DNM1L, FCER1A, HLA-DPA1, HLA-DQB1, HLA-DRA, KIF5B, MYCBP2, NAP1L1, RPS24, SLC33A1, SNRNP200, UQCRB, ZNG1F
